Organism: Homo sapiens
Source: Harmonizome dataset DisGeNET Gene-Disease Associations
Set type: disease
Association: gene-disease associations curated from genetic association studies
Measurement: genetic association by data aggregation from genome-wide association and other genetic association studies

Genes (33):
ADAM10, ALDH2, AR, ARSD, AVPR1A, BDNF, BST2, C1QTNF7, CAMK2A, COMT, DBH, DRD2, DRD4, DRD5, EFNA5, EXT1, FGD1, FOXK2, GABRA2, GLDC, HTR1B, KITLG, MAOA, MAOB, NR3C1,
OPRD1, OSR1, OXT, OXTR, PDE10A, ROBO2, SLC6A3, SLC6A4

Gene set: Conduct Disorder
A specific developmental disorder marked by a pattern of repetitive behavior wherein the rights of others or social norms are violated. (Human Disease Ontology, DOID_12995)
Link: https://www.disgenet.org/browser/0/1/0/C0149654
